Cell type: Resident memory CD8+ T cell, Intestine
Species: Homo sapiens
Database: CellMarker 2.0
Papers: Multiplexed single-cell analysis reveals prognostic and nonprognostic T cell types in human colorectal cancer. JCI insight 2022 (PMID 35192548)
Tissue: Intestine
Condition: normal

Marker genes (4):
- CD69 (CD69 molecule): experiment (PMID 35192548)
- ITGAE (integrin subunit alpha E): reported as CD103; experiment (PMID 35192548)
- IL7R (interleukin 7 receptor): experiment (PMID 35192548)
- GPR15 (G protein-coupled receptor 15): experiment (PMID 35192548)
